GO term: DNA replication
Species: Xenopus tropicalis
Database: Gene Ontology annotations
Description: The cellular metabolic process in which a cell duplicates one or more molecules of DNA. DNA replication begins when specific sequences, known as origins of replication, are recognized and bound by the origin recognition complex, and ends when the original DNA molecule has been completely duplicated and the copies topologically separated. The unit of replication usually corresponds to the genome of the cell, an organelle, or a virus. The template for replication can either be an existing DNA molecule or RNA.
Identifier: GO:0006260
Parent terms: is a DNA metabolic process
Child terms with annotated genes: DNA-templated DNA replication (73); DNA damage tolerance (14); DNA replication, removal of RNA primer (3); DNA synthesis involved in DNA replication (12)
Aspect: biological process
Evidence codes: IBA biological aspect of ancestor; IEA electronic annotation; ISS sequence or structural similarity

Genes annotated directly (4):
- pclaf (PCNA clamp associated factor): acts upstream of or within, ISS
- donson (downstream neighbor of SON): acts upstream of or within, ISS
- rpa1 (replication protein A1): acts upstream of or within, IEA; ISS
- rpa2 (replication protein A2): acts upstream of or within, IEA; ISS

Genes annotated directly: acts upstream of or within, IEA (44):
mcm5, mcm7, rfc5, rtel1, chtf18, pold2, mcm4, polq, orc4, pola1, zmcm3, orc6, gins3, poln, mcm3, LOC116409826, rfc2, pold3, polg, mcm6, zpr1, slx4, rfc4, orc5, kin,
orc2, gins1, LOC116409665, twnk, LOC105945465, rfc1, ticrr, mcm6.2, pole, fen1, gins2, pole2, pola2, rfc3, mcm10, wrnip1, LOC116408836, orc3, mcm2

Genes annotated directly: acts upstream of or within, IEA | involved in, IBA (4):
- rpa3 (replication protein A3)
- blm (Bloom syndrome RecQ like helicase)
- ssbp1 (single-stranded DNA binding protein 1, mitochondrial)
- wrn (Werner syndrome, RecQ helicase-like)

Genes annotated directly: involved in, IBA (7):
- actr2 (ARP2 actin-related protein 2 homolog)
- recql (RecQ like helicase)
- recql4 (RecQ helicase-like 4)
- recql5 (RecQ helicase-like 5)
- top1 (DNA topoisomerase I gene 1)
- top1.2 (DNA topoisomerase I, gene 2)
- top1mt (DNA topoisomerase I mitochondrial)

Further genes annotated to more specific terms (54):
timeless mcmbp dna2 cdc45 cdc6 eme1 pold1 orc1 LOC100493932 rev1 rnaseh1 poli noc3l LOC101735078 cdt1 rrm1 cenpx wdhd1 gins4 ube2n poldip2 primpol rad51 pole3 tonsl
topbp1 lig3 mms22l lig1 cenps zranb3 mus81 etaa1 dtl prim2 chrac1 vcp rev3l fbh1 helb polg2 sprtn tipin rad50 rad18 traip eme2 wdr18 smarcal1 rnaseh2a
prim1 polk pole4 polh
